Phenotype: abolished entry into G0
Species: Schizosaccharomyces pombe
Database: PomBase single-locus phenotype annotations
Description: A cellular process phenotype in which the G1 to G0 transition does not occur.
Identifier: FYPO:0000428
Synonyms: entry into G0 abolished; establishment of cell quiescence abolished; G1/G0 transition abolished
Parent terms: is a abnormal G1 to G0 transition

Genes whose perturbation gives this phenotype (1):
- myo1 (myosin I myo1): myo1delta (deletion, cell growth assay) PMID:26345368
